# decreased vegetative cell population binucleate index

Organism: Schizosaccharomyces pombe
Source: PomBase single-locus phenotype annotations

A vegetative cell population phenotype in which the poportion of cells with two nuclei is lower than normal.

Genes whose perturbation gives this phenotype (22):
- aal1 (ncRNA): aal1delta (deletion, microscopy) PMID:34984977
- SPOM_SPNCRNA.1064 (ncRNA): SPNCRNA.1064delta (deletion, microscopy) PMID:34984977
- SPOM_SPNCRNA.115 (ncRNA): SPNCRNA.115delta (deletion, microscopy) PMID:34984977
- SPOM_SPNCRNA.1303 (ncRNA): SPNCRNA.289delta93-419 (partial_nucleotide_deletion, microscopy) PMID:34984977
- SPOM_SPNCRNA.1348 (ncRNA): SPNCRNA.1348delta (deletion, microscopy) PMID:34984977
- SPOM_SPNCRNA.1415 (ncRNA): SPNCRNA.1415delta (deletion, microscopy) PMID:34984977
- SPOM_SPNCRNA.1533 (ncRNA): SPNCRNA.539delta760-966 (partial_nucleotide_deletion, microscopy) PMID:34984977
- SPOM_SPNCRNA.1559 (ncRNA): SPNCRNA.1559delta (deletion, microscopy) PMID:34984977
- SPOM_SPNCRNA.175 (ncRNA): SPNCRNA.175delta (deletion, microscopy) PMID:34984977
- SPOM_SPNCRNA.177 (ncRNA): SPNCRNA.177delta (deletion, microscopy) PMID:34984977
- SPOM_SPNCRNA.242 (ncRNA): SPNCRNA.242delta (deletion, microscopy) PMID:34984977
- SPOM_SPNCRNA.389 (ncRNA): SPNCRNA.389delta (deletion, microscopy) PMID:34984977
- SPOM_SPNCRNA.399 (ncRNA): SPNCRNA.399delta (deletion, microscopy) PMID:34984977
- SPOM_SPNCRNA.421 (ncRNA): SPNCRNA.421delta (deletion, microscopy) PMID:34984977
- SPOM_SPNCRNA.475 (ncRNA): SPNCRNA.475delta (deletion, microscopy) PMID:34984977
- SPOM_SPNCRNA.534 (ncRNA): SPNCRNA.534delta (deletion, microscopy) PMID:34984977
- SPOM_SPNCRNA.628 (ncRNA): SPNCRNA.628delta (deletion, microscopy) PMID:34984977
- SPOM_SPNCRNA.720 (ncRNA): SPNCRNA.720delta (deletion, microscopy) PMID:34984977
- SPOM_SPNCRNA.737 (ncRNA): SPNCRNA.737delta (deletion, microscopy) PMID:34984977
- SPOM_SPNCRNA.738 (ncRNA): SPNCRNA.738delta (deletion, microscopy) PMID:34984977
- SPOM_SPNCRNA.819 (ncRNA): SPNCRNA.819delta (deletion, microscopy) PMID:34984977
- SPOM_SPNCRNA.942 (ncRNA): SPNCRNA.942delta (deletion, microscopy) PMID:34984977

Identifier: FYPO:0009020
Synonyms: less cells with two nuclei during vegetative growth; lower proportion of binucleate cells during vegetative growth
Parent terms: is a cell population phenotype
